negative regulation of response to reactive oxygen species
Mus musculus, Gene Ontology annotations

Any process that stops, prevents or reduces the frequency, rate or extent of response to reactive oxygen species.

Identifier: GO:1901032
Synonyms: down regulation of response to active oxygen species; down regulation of response to AOS; down regulation of response to reactive oxidative species; down regulation of response to reactive oxygen intermediate; down regulation of response to reactive oxygen species; down regulation of response to ROI
Parent terms: is a regulation of response to reactive oxygen species; is a negative regulation of response to oxidative stress
Regulates: negatively regulates response to reactive oxygen species
Aspect: biological process
Evidence codes: ISO sequence orthology

Genes annotated directly (1):
- Adcyap1r1 (adenylate cyclase activating polypeptide 1 receptor 1): involved in, ISO
